Transcription factor: SPDEF (SAM pointed domain containing ETS transcription factor)
Species: Homo sapiens
Database: ChEA3 tissue library, osteoblast
Content: genes co-expressed with the factor in samples of this tissue

Co-expressed genes (300):
OR10AH1P, SPTB, RP11-322L17.1, AC009945.4, HMGB1P28, TSEN2P1, AC008069.2, AKAP8P1, ZNRF4, PGLYRP2, TMEM202, RBBP8NL, CCL14, MTCYBP15, CNGA2, IGKV4-1, RP11-167P22.5, RP11-234B24.5, RP11-98L5.4, SLC25A1P3, RP11-296L22.7, FLT3, VCX, TBC1D3P7, REXO1L12P,
IGLL1, IGLL5, GXYLT1P2, DHODH, ACTL6B, NOTCH4, MAGEB1, ACTRT2, GUSBP10, RP11-388M20.7, CT45A5, FOXN4, OTX2, KCNK5, AQP2, CACNA1S, SLC32A1, OTOG, KSR2, KRTAP12-2, MSRB1P1, TUBBP5, OR56A4, TCP11X2, YBX1P9,
KRT33A, ACTRT1, GAGE2E, CHAF1A, SRMP1, CLVS1, CST9L, WDFY4, RTBDN, KCNC1, KRT18P67, DDX39AP1, CENPL, GOT1L1, OR10G3, SCN4A, CLSPN, AP001331.1, NEU2, SBK1, TTLL8, GHRH, MUC2, DEFB132, MFN2,
RUFY4, HMGB1P8, IGHE, VPREB1, CLEC4M, MAP4K1, GUCY2GP, SSTR3, DLGAP3, SMIM31, OR7E33P, AMBN, TRGC1, ZNF90, DPYSL5, GAGE2A, TMC8, MOBP, SLC37A2, TRIM72, FUT6, ASGR2, IZUMO2, CD300LG, USP17L22,
DYDC1, SLC25A6P6, RIMS2, ELOCP33, NXF2, CTD-2521M24.4, OPN1LW, TCAM1P, ARHGAP11B, NDP, MUC22, SPATA31C1, AMHR2, EPHA10, TEKTL1, OFCC1, AC010518.3, AC011515.2, AC012497.2, AC073143.1, AC092646.1, AC093698.4, AC103563.7, AC114755.2, AC130464.1,
ACTR3BP3, ADAM6, AF238378.7, AGGF1P7, AL133247.3, AP000351.4, AP000563.2, AP000641.1, ARL2BPP7, ATP5MC1P1, BIRC8, BTF3P15, C1QL1P1, CARTPT, CCT4P1, CEACAMP3, CH17-118O6.4, CH17-223I5.1, CLEC6A, CLRN2, CMB9-14B22.1, CNOT7P2, CT45A2, CT45A8, CTB-23I7.2,
CTB-31C7.3, CTD-2014N11.2, CTD-2343P13.1, CYP2AC1P, CYP4F10P, EXOGP1, FABP3P2, FAM166AP7, FCF1P6, FGF3, FGFR3P5, FOXR2, FTH1P14, GEMIN8P2, GHC-1077H7.2, GP9, GU182343.1, HIGD1AP10, HMGB3P19, IFNL2, IGHV3-13, IGHV3-33-2, IGHV3-53, IGHV4-4, IGHVII-1-1,
IGHVII-33-1, IGHVIII-25-1, IGHVIII-67-3, IGKV1D-32, IGKV1OR2-118, IGKV2-30, IGKV2D-29, IGKV3D-11, IGKV3OR2-5, IGLJ5, IGLV1-40, IGLV3-24, IGLV7-43, JKAMPP1, KB-1247B1.1, KB-288A10.17, KRT8P30, KRTAP21-3, KRTAP3-4P, LARP7P4, LCE1A, LL0XNC01-177E8.2, LL22NC03-23C6.15, LSM6P2, LYPLA1P1,
MAGEB5, MAS1L, MED15P3, MED28P8, MTCO2P29, MTCO2P5, MTND3P9, NPBWR2, OR10AK1P, OR10D4P, OR10S1, OR11K2P, OR12D1, OR2B4P, OR2L8, OR3A4P, OR4C9P, OR4E2, OR52N5, OR5AR1, OR6C71P, OR6K2, OR6M3P, OR7E10P, OR7E140P,
OR8C1P, OR8H1, OR8I4P, PABPC1L2B, PEBP1P3, PHOX2B, PRAMEF32P, PRAMEF5, PRM2, PTCD2P1, PYY3, RAC1P7, RBM43P1, RP1-154J13.3, RP1-203C2.4, RP1-20I3.3, RP1-215K18.4, RP1-276J11.3, RP1-298M8.1, RP11-101E19.8, RP11-1109M24.15, RP11-1118M6.2, RP11-1137G4.4, RP11-124D2.1, RP11-1315F8.2,
RP11-1325J9.1, RP11-133L14.2, RP11-137P24.5, RP11-159H10.4, RP11-168J5.2, RP11-169E6.3, RP11-1E11.2, RP11-218E15.1, RP11-245G13.1, RP11-298E10.1, RP11-312J18.7, RP11-313I2.13, RP11-323K10.1, RP11-344N17.9, RP11-351E7.2, RP11-359P18.1, RP11-359P18.7, RP11-38O23.7, RP11-401G5.1, RP11-419C19.3, RP11-444K7.8, RP11-457K10.2, RP11-463J7.1, RP11-478H13.4, RP11-498M14.1,
RP11-517A5.6, RP11-520P18.1, RP11-548K12.12, RP11-561G1.3, RP11-578F21.13, RP11-585F1.8, RP11-5N11.1, RP11-684B20.1, RP11-702L6.1, RP11-747H7.1, RP11-75N20.2, RP11-767C6.1, RP11-787P24.4, RP11-791G16.5, RP11-810K23.6, RP11-812D23.1, RP11-863N1.4, RP11-960H2.1, RP13-526J3.1, RP13-93L13.1, RP5-965K10.3, RP6-166C19.14, RP6-29D12.2, RPEP2, RPL21P12
